Gene set: Aplastic clavicles
Species: Homo sapiens
Database: Enrichr library DisGeNET
Set type: genes associated with a disease
Resource: https://www.disgenet.org

Genes (16):
CDC45, CDC6, CDT1, FIG4, GMNN, KIAA0586, LMNA, ORC1, ORC4, ORC6, PIGL, PTDSS1, PTH1R, RNU4ATAC, RUNX2, ZMPSTE24
